microRNA set: Ube3c
Species: Mus musculus
Database: miEAA, miRTarBase mature

microRNAs (1):
- mmu-miR-9-5p
